# Ovarian Diseases

Organism: Homo sapiens
Source: DisGeNET, all sources
Class: Disease or Syndrome

Score 0.3 or more (2):
CGA CYP19A1

Score 0.1 to 0.3 (1):
PATL2

Score below 0.1, mostly text-mined (14):
AMH, CREB1, CTSB, GDF9, CXCR3, HSPB1, HSPB2, TACSTD2, HSPB3, BCL2L11, CD274, VEZT, KLB, MIR27A

UMLS: C0029928
